microRNA set: Tetrapoda
Species: Homo sapiens
Database: miEAA, MirGeneDB node locus precursor

microRNAs (1):
hsa-mir-383
